dermatophytosis
Homo sapiens, Harmonizome dataset DISEASES Text-mining Gene-Disease Association Evidence Scores

A cutaneous mycosis that results_in fungal infection located_in scalp, located_in glabrous skin, or located_in nail, has_material_basis_in Ascomycota fungi that belong to a group called dermatophytes, which have the ability to utilize keratin as a nutrient source. (Human Disease Ontology, DOID_8913)

Set type: disease
Association: gene-disease associations from automated text-mining of biomedical literature
Measurement: association by text-mining

Genes (101):
ELOA3BP, TECR, CARD9, B4GALNT2, SQLE, KATNAL2, ADGRL1, TRIM4, ELOA3P, TRIT1, SUB1, CDCA2, CD4, ACSM2A, CIC, CLEC6A, GSTM4, CLEC4E, CD209, DEFB4A, PIAS2, ANO7L1, SPATA21, CDO1, PLEKHG5,
CTNNA3, LTF, LSR, XRCC5, HLA-DMA, PCSK6, CBS, CAPNS1, STYK1, PPP1R14A, ARHGEF16, NLRP3, GFER, KRT9, FES, MS4A2, CAMP, WAPL, RDH11, OR10R2, S100A7, KLRC1, CD70, LORICRIN, CLEC2A,
LIG4, C5AR1, CILK1, OTC, MRC1, MTTP, MDH2, MDH1, LGALS4, CTSB, DSG3, DSG1, TLR1, OR4F29, XRCC3, XRCC6, SOD2, SH2D1A, CSN1S1, PAX8, CD86, SDHD, HPGDS, PPIG, CARD17P,
IVL, FLG, CARTPT, ALB, REL, CXCR3, FLNA, SYK, XRCC1, CD276, TGFBR2, ERCC2, MMD, FLNC, ACTG1, NOD2, GSTT4, GSTT1, PTCH1, MUC5B, NF2, ITGA2, KRAS, B3GAT1, HLA-B,
TSPO
